GO term: allyl-alcohol dehydrogenase activity
Species: Saccharomyces cerevisiae S288C
Database: Gene Ontology annotations
Description: Catalysis of the reaction: allyl alcohol + NADP+ = acrolein + H+ + NADPH.
Identifier: GO:0047655
Parent terms: is a oxidoreductase activity, acting on the CH-OH group of donors, NAD or NADP as acceptor
Aspect: molecular function
Evidence codes: IEA electronic annotation

Genes annotated directly (1):
- ADH1 (alcohol dehydrogenase ADH1): enables, IEA
